Organism: Drosophila melanogaster
Source: FlyBase phenotype annotations (phenotypic class, or the anatomical structure affected)

Genes whose perturbation gives this phenotype (1):
- dally (division abnormally delayed): dally<gem> PMID:36897575

Further genes annotated to more specific terms (153):
fu, Dad, ara, ven, Sulf1, dbr, vli, elB, elA, vri, bs, Hsc70-4, N, Egfr, hh, tara, sbs, Vno, Su(z)2, gfr, S, thvd, ab, slmb, Gp150,
Vein-dominant, und, Shc, EloB, csw, IP3K2, emc, tetra, im, Pka-C1, sax, thb, pur1, shf, gbb, Su(H), thv, apx, defl, en, dve, D, Hsepi, pubescent, Delta,
ast, r, salm, aos, Psc, al, fng, inv, rg, vg, wdl, Dd, H, gammaTub23C, smo, rho, tt, scal, Zw10, M(3)80, fs(1)N, tant, shams, Moe, svr,
EcR, costakink, sbb, nub, alphaCOP, ds, sog, zfh2, Efr, gro, ttv, vn, E(Egfr)B56, std, sh-5, bi, hth, dpp, rn, Adv, Mad, jumu, Mer, Lg, Poxn,
cic, W36, Prl, Hipk, Su(fu), tou, mam, E(Mer)IIIa, magu, sll, tkv, hiw, Sos, Med, rasp, Taf1, Cul3, Su(dx), sc, 2F26, kni, sotv, wds, CycE, nac,
M(3)69E, mod(mdg4), ash2, cv, pb, Oce, cv-c, cni, Dr, ptc, ltl, svs, Sarm, wg, cg, vvl, rl, cos, RYBP, telegraph, hry, kn, Pcl, shi, Ras85D,
cnk, ci, wls

Phenotype: longitudinal vein
A wing vein that runs proximal to distal.
Identifier: FBbt:00047212
Parent terms: is a wing vein
Child terms with annotated genes: costal vein (12); wing vein L1 (17); wing vein L2 (58); wing vein L3 (62); wing vein L4 (59); wing vein L5 (67); wing vein L6 (3); radial vein (17)
